Organism: Homo sapiens
Source: Harmonizome dataset DisGeNET Gene-Disease Associations
Set type: disease
Association: gene-disease associations curated from genetic association studies
Measurement: genetic association by data aggregation from genome-wide association and other genetic association studies

Genes (13):
ALK, CCL16, CD274, CSF2, EGF, EGFR, ERBB2, LAMC2, MET, NR0B2, PTPN6, PVR, SMUG1

Set: Meningeal Carcinomatosis
Link: https://www.disgenet.org/browser/0/1/0/C0220654
